SMCO1 (Homo sapiens): relations recorded in curated interaction databases

SMCO1 interacts with CREB1 (IntAct/BioGRID) [PMID 27107012]; FNDC8 (IntAct/BioGRID) [PMID 32296183]; MAPK8IP3 (IntAct/BioGRID) [PMID 28514442, 33961781]; SGK3 (IntAct/BioGRID) [PMID 27107012]; SPAG9 (IntAct/BioGRID) [PMID 28514442, 33961781].